# peptide binding

Organism: Rattus norvegicus
Source: Gene Ontology annotations
Aspect: molecular function
Evidence codes: IBA biological aspect of ancestor; IDA direct assay; IEA electronic annotation; IMP mutant phenotype; IPI physical interaction; ISO sequence orthology; ISS sequence or structural similarity; TAS traceable author statement

Binding to a peptide, an organic compound comprising two or more amino acids linked by peptide bonds.

Genes annotated directly (56):
- Ctsd (cathepsin D): enables, IDA PMID:8702598
- Tubb5 (tubulin, beta 5 class I): enables, IPI with Adnp PMID:16893427
- Nr1h4 (nuclear receptor subfamily 1, group H, member 4): enables, IDA PMID:12718893
- Sctr (secretin receptor): enables, IPI with Sct PMID:12403838; IDA PMID:1646711
- Tmem158 (transmembrane protein 158): enables, IMP PMID:11399754; IBA
- Hmgb1 (high mobility group box 1): enables, IDA PMID:11748221
- Crhbp (corticotropin releasing hormone binding protein): enables, IDA PMID:11572971; IPI with RGD:1614218 PMID:15223302; IPI with Ucn PMID:15223302
- Omp (olfactory marker protein): enables, IDA PMID:12054873
- Gss (glutathione synthetase): enables, IPI with L-gamma-glutamyl-L-cysteine PMID:10964706; IPI with PubChem_Compound:193514 PMID:10964706
- Hspa8 (heat shock protein family A (Hsp70) member 8): enables, IDA PMID:8363588
- Mme (membrane metallo-endopeptidase): enables, IDA PMID:15308303
- Cltb (clathrin, light chain B): enables, IDA PMID:1490999
- Anpep (alanyl aminopeptidase, membrane): enables, IDA PMID:16537183; IDA PMID:8702598
- Cma1 (chymase 1): enables, IMP PMID:15869764; IEA
- Dpp4 (dipeptidylpeptidase 4): enables, IDA PMID:17415460
- Mcpt4 (mast cell protease 4): enables, IDA PMID:11896050; IEA
- Enpep (glutamyl aminopeptidase): enables, IDA PMID:16537183
- Rplp0 (ribosomal protein lateral stalk subunit P0): enables, IDA PMID:20863866
- Tubb4b (tubulin, beta 4B class IVb): enables, IPI with Adnp PMID:16893427
- Ctsl (cathepsin L): enables, IDA PMID:8702598
- Mcpt8l3 (mast cell protease 8-like 3): enables, IEA
- Kcnj1 (potassium inwardly-rectifying channel, subfamily J, member 1): enables, IDA PMID:16906771
- Thop1 (thimet oligopeptidase 1): enables, IDA PMID:8702598
- Nlrp6 (NLR family, pyrin domain containing 6): enables, IMP PMID:7489366; IBA
- Crip1 (cysteine rich protein 1): enables, ISO; ISS PMID:18670594
- Plod1 (procollagen-lysine, 2-oxoglutarate 5-dioxygenase 1): enables, IDA PMID:11714250; IMP PMID:11714250
- Tpp2 (tripeptidyl peptidase 2): enables, IDA PMID:12147224
- Gpr37 (G protein-coupled receptor 37): enables, IEA; ISO
- Prep (prolyl endopeptidase): enables, IDA PMID:17415460
- Crhr1 (corticotropin releasing hormone receptor 1): enables, IDA PMID:15049707; IPI with PubChem_Substance:3888616 PMID:15932935
- Ogt (O-linked N-acetylglucosamine (GlcNAc) transferase): enables, IDA PMID:10542233
- Cltc (clathrin heavy chain): enables, IDA PMID:1490999
- Rps6kb1 (ribosomal protein S6 kinase B1): enables, IDA PMID:11574531
- Calr (calreticulin): enables, IDA PMID:10833321
- Fnta (farnesyltransferase, CAAX box, subunit alpha): contributes to, IDA PMID:9705207
- Ide (insulin degrading enzyme): enables, IEA; ISO
- Mcpt3 (mast cell peptidase 3): enables, IEA
- Tpp1 (tripeptidyl peptidase 1): enables, IDA PMID:10679303
- Ctsb (cathepsin B): enables, IDA PMID:8702598
- Npy4r (neuropeptide Y receptor Y4): enables, IMP PMID:8643536
- Mcpt4l1 (mast cell protease 4-like 1): enables, IEA
- Tubb6 (tubulin, beta 6 class V): enables, IPI with Adnp PMID:16893427
- RT1-A1 (RT1 class Ia, locus A1): enables, IDA PMID:10856297
- Tubb3 (tubulin, beta 3 class III): enables, IPI with Adnp PMID:16893427
- Aplnr (apelin receptor): enables, TAS PMID:14645236
- Csnk1a1 (casein kinase 1, alpha 1): enables, IDA PMID:8973207
- Nup98 (nucleoporin 98 and 96 precursor): enables, IDA PMID:7736573
- Tubb4a (tubulin, beta 4A class IVa): enables, IPI with Adnp PMID:16893427
- Ppif (peptidylprolyl isomerase F): enables, IDA PMID:15233627
- Bdkrb1 (bradykinin receptor B1): enables, IPI with PubChem_Substance:682521 PMID:10422787; IEA; ISO
- Rnpep (arginyl aminopeptidase): enables, IDA PMID:16537183
- Pggt1b (protein geranylgeranyltransferase type I subunit beta): contributes to, IDA PMID:9705207
- Adnp (activity-dependent neuroprotector homeobox): enables, IDA PMID:14706557
- Rps6kb2 (ribosomal protein S6 kinase B2): enables, IDA PMID:11431469; IDA PMID:11574531
- Fntb (farnesyltransferase, CAAX box, subunit beta): contributes to, IDA PMID:9705207
- Clta (clathrin, light chain A): enables, IDA PMID:1490999

Genes annotated directly: enables, ISO (11):
Ang, Npr3, Pcsk5, Rela, Nln, Rxra, Hsp90ab1, Pparg, Gpr37l1, Furin, Mas1

Complexes and other annotated entities (1):
- ANPR-A receptor complex: enables, IPI PMID:15117952

Further genes annotated to more specific terms (128):
AABR07017733.1, AABR07017770.2, AABR07017838.1, AABR07017874.1, Adrb2, Ager, Apba1, Apba2, Apba3, Apbb1, Apbb2, Apbb3, Apoa1, Apoe, Atp1a3, B2m, Bace1, Calcr, Cd36, Cd36l1, Cd74, Chrna7, Clstn1, Clu, Cmklr2,
Col25a1, Cryab, Cst3, Dhcr24, Dlgap3, ENSRNOG00000065367, ENSRNOG00000066538, ENSRNOG00000066599, ENSRNOG00000066720, ENSRNOG00000068772, ENSRNOG00000069768, ENSRNOG00000069821, ENSRNOG00000070979, Ephb2, Fbxo2, Fcgr2b, Fpr2, Fzd4, Fzd5, Galr1, Galr2, Gpr149, Gpr171, Gprasp2, Gria1,
Gria2, Gria3, Grin1, Grpr, Gsap, H2-m10.6l, Hba-a1, Hba-a2, Hsd17b10, Insr, Itga2, Itgb2, Itm2b, Itm2c, Kiss1r, Ldlr, Ldlrad3, Ldlrap1, LOC134482030, LOC134486712, Lrp8, Maml1, Marco, Mc3r, Mc4r,
Mchr1, Mrgprx2, Msr1, Ngfr, Nmur1, Nmur2, Npbwr1, Olfm1, Oprd1, Oprk1, Oprl1, Oprm1, Pcsk1n, Pfdn1, Pfdn2, Pfdn4, Pfdn5, Pfdn6, Pirb, Prnp, Ptgdr2, RT1-A, RT1-A2, RT1-B, RT1-Ba,
RT1-Bb, RT1-CE16, RT1-CE5, RT1-Da, RT1-Db1, RT1-Ha, RT1-M1-5, RT1-M2, RT1-M3-1, RT1-M6-2, Scarb1, Slc7a5, Slc7a8, Slc7a9, Sorl1, Sstr1, Sstr2, Sstr3, Sstr4, Sstr5, Tap1, Tap2, Tapbp, Tgfb2, Tlr2,
Tm2d1, Trav19, Trem2

Identifier: GO:0042277
Parent terms: is a binding
Child terms with annotated genes: amyloid-beta binding (67); peptide antigen binding (38); neuropeptide binding (26)
